Organism: Homo sapiens
Source: Enrichr library DisGeNET
Set type: genes associated with a disease
Resource: https://www.disgenet.org

Genes (839):
TNFAIP3, DNAJA2, MIR146A, IL13, DLEU1, CD226, IL2RG, AICDA, CD82, FOXO1, IRF8, SUB1, TRPV6, WLS, HTC2, ERBB2, CHM, CXXC5, PPM1D, MEN1, DNAJB6, TRPM7, PML, CEACAM3, SNCAIP,
PDGFRB, ZNF331, CHEK2, PTBP1, SPN, ME2, ASNS, PTHLH, CD59, MIR183, HGF, CDA, MTTP, VEGFA, CDKN2A, NFKB1, TEAD1, ERBB4, P2RX7, IL7, SFRP1, DNMT1, MLLT11, ABL1, CSF3R,
FGFR4, MGMT, CYP4F3, NR1H2, ZBTB7A, TLR3, FUS, PAX3, NFATC2, FERMT3, HSPG2, SNCG, EIF4EBP1, THBS1, MYC, ECE1, IFT172, F3, TYMP, PVR, IL1R1, OPRPN, MUC1, CYP2C19, GATA2,
PRPF31, DDX1, LOXL2, MDM4, BCL3, TBK1, FOLR1, CD55, LRIG1, TP73, PIK3CG, S100A4, MLH1, USP7, ERCC4, YWHAE, CEACAM7, BIRC7, AKT2, DCC, ARHGAP45, GNAS, SIK1B, FLT4, SMAD2,
DKK3, TTK, UCA1, APC, SOAT1, MS4A1, EPO, DNAJC14, ABCG2, TNF, SOCS3, OBP2A, DCK, CSF1, PLA2G3, CAMP, CCR7, HIF1A, MIR3151, KRT31, CXCR3, RARB, MTDH, RUNX1, MB,
SST, MUC16, CXADRP1, RUNX3, GFAP, PNP, CD19, NR3C2, PIK3CA, BAX, ADAMTS4, PLAT, HAVCR2, IFNA1, IL13RA2, ERG, CYP1A1, BRD4, FOLR2, ETS1, CDKN2B, CTAG2, SLCO6A1, CLDN3, HOXA11,
SEMA4D, CD274, TCL1B, BST2, NME1, MTA2, PARP1, FAS, KIF22, HDAC2, AHR, RECQL, DDIT3, ACVRL1, ZNF154, TNFSF12, NRIP1, EXOSC5, LBR, GYPA, CYP27B1, LGMN, MIR650, SPG7, NUDCD1,
DLL4, BRMS1, CLSPN, ATM, PLXND1, SALL4, CDC25C, TCL1A, ISG20, KMT2D, URI1, SLC25A16, PRKAA2, GSTP1, EGF, FLOT2, BTK, ADAMTS1, HPRT1, LCN2, MRPL28, TP53, KIF2C, TUBB3, AXL,
CASP8, IFNA13, XRCC5, EDRF1, MBD2, MMP14, ANK1, FOXP3, SRRM2, TPO, MIRLET7C, NFE2L2, ACP1, ADAM10, PDCD1LG2, ULBP2, MSH2, MIR27A, EP300, GSTK1, SLC31A1, CD276, CHKB, MIR302C, SLC46A1,
CHD1L, HLA-DOA, IGKC, EPCAM, CHRM3, IGFBP7, MMP23B, PECAM1, NOTCH3, ACKR3, FGF2, UGT1A1, PRDM2, HMGA2, MCL1, IGF2, FLII, KRT19, TAT, SP3, RBM5, AMACR, VTRNA2-1, RUNX2, FSD1,
IL1B, RAB7A, COL4A2, MME, EPHB2, SEPTIN9, WEE1, GRB7, DLEU2, MEF2D, PIK3CB, MDM2, PTP4A2, IGF1, CCNG1, FLT3LG, BUB1, ELP1, IL4, LBX1, WIF1, EMP3, SF3B1, BMX, RPS19,
FLI1, CDKN3, CTCFL, FHIT, SLC2A1, CCL5, CASR, FAT1, FOXP1, CD40, THPO, ITIH1, MRC1, DUSP1, STK11, TRAF1, SND1, DNER, TWIST2, PAFAH1B1, UCHL1, MFHAS1, QRSL1, SETD2, TSPO,
TRIM13, MIR223, RIGI, PRAME, DHCR24, MMP23A, LIMS1, ATP12A, RABGEF1, TNFRSF11A, FOXM1, IRS1, AURKA, SAI1, MARCKSL1, PLK1, DTYMK, COL11A2, RBM45, CD40LG, PPARG, ARC, TFPI2, KLF5, NBN,
IDH2, SALL2, BRCA2, PTH, MAP2K7, CCN3, SIK1, BCL2, SESN2, WIPI1, PTP4A3, GOLPH3, DCLK1, NTRK3, BCR, TKTL1, TRAT1, SIRT1, UGT2B17, ALOX15, GDE1, CXCR4, CLDN4, RAF1, NT5E,
SERPINE1, FES, HEY, LAPTM4B, IMPACT, NOC2L, CEACAM5, DYRK1B, PTPRC, LIN28B, FLT3, TFF1, CD80, FOXL2, FLT1, MPL, MS4A3, SLC12A9, TMPRSS2, CDCP1, IL24, TSPAN1, EGR1, UBE2C, TYMS,
BSG, SLIT2, FAM215A, MIR29B1, TLR9, NTRK1, SMARCA1, HPGDS, BAAT, CTAG1B, TSC22D1, S1PR1, FANCA, WIPI2, NES, SULF2, SMAD4, CD248, PDCD1, EPAS1, MIR21, PRKAB1, BIN1, DEK, ALB,
TNFRSF12A, KRAS, DHDDS, SLFN11, TRIM29, GJA1, C16orf82, KMT2B, CRYZ, RNASE3, APRT, PTP4A1, TNNT1, ADGRE5, PAEP, ALOX12, ELANE, MIR221, KMT2C, DLX2, DPP4, EFS, MCAM, NR1I3, CYP2B6,
HK1, PSG2, GATA1, ICAM1, SMPD1, MMP2, ELN, SMARCB1, POSTN, DES, NAT2, ACO1, HLA-DRB1, JAK2, RET, SOX17, MIR29A, MAPK8, PIAS3, DICER1, ADM, HHAT, FOLH1, PRKAA1, RITA1,
STAT3, CD69, ICAM2, HRAS, HLA-G, PDGFRA, FASN, DNAJC2, COL18A1, NOX4, STAT5B, PLRG1, AURKB, MIR210, UBD, XPO1, IL2, RFXAP, VHL, ARHGAP24, VAV1, CYP24A1, KRT20, IDH1, AFP,
CLEC3B, CXADR, TNFRSF10B, MAPK1, CTSB, MPG, RBM17, AKIRIN2, PTEN, CCNE2, HDAC9, IL1RN, ILK, CASP1, PCLAF, BRMS1L, CTLA4, IL6, MLLT10, TEK, TWIST1, SLC22A3, TNFSF13, NR3C1, IFNG,
NBR1, LIN28A, SOX9, MBTPS1, TGFA, H19, NECTIN2, TSLP, PNO1, MMP13, TRBV20OR9-2, CCND1, ZHX2, BCL10, DHPS, CDK2, FSHR, IL1A, ALDH1A1, NEAT1, ABCC4, NQO1, TGFB2, SPP1, HOXC@,
TPD52, MMRN1, FSD1L, TFRC, MARK2, MSLN, PTPA, STAG1, ABCC1, PROM1, SBDS, NGF, FOXK1, MMP7, HES4, MMP9, GZMB, NLRP2, TNFRSF9, IRF1, MIR155, SOCS1, IL18, MIR31, MUC4,
MT-CO2, LPXN, ARR3, MIR206, PLXDC1, SLC5A5, KCNK9, KIF14, MIR30D, NME3, MCC, BCL2L11, HMMR, RECQL4, LONP1, MTOR, MEIS1, IL23R, CRYAB, ATN1, HPSE, PCDH10, GAPDH, SPINK1, MYO18A,
NXT1, TNFSF13B, ROBO4, ABCB1, CHPT1, DCX, NOTCH1, MYB, ZNF143, PTGS2, IL21, CXCL8, H2AX, CHFR, CCR9, FN1, MDK, IFNB1, ALL1, CCL21, WT1, ZFHX3, HIC1, APOBEC3B, TPM3,
NRP2, LINC01194, KDM1A, IMP3, SMR3B, PLG, CDKN1A, IL2RA, RASSF1, SRY, CFI, CIP2A, IRF9, ING5, ADAMTS8, DYRK3, SERPINF1, NOS3, SMAD5, HLA-A, VWF, MYD88, SERPINB9, GPNMB, FANCD2,
PLAU, CDK4, POU5F1, IL4R, NDRG1, TET2, ADORA2A, ETV4, ANP32B, FGFR2, AKT1, RBMS3, EFNB2, MIR17HG, MIRLET7A3, PPIA, CASP3, CHEK1, LIAT1, HAL, CRNDE, RALBP1, ERBB3, ATF1, OSBP,
IGFBP2, BRCA1, CD47, EPOR, CSF1R, VASH2, CD44, CTAG1A, VIM, MAGED4, SIRPA, FOXQ1, LOX, KLF6, HSP90AA1, PTK2B, DOK2, PSMD4, MEFV, RB1, FSCN1, VEGFC, MSI1, GLB1, BMI1,
RAB7B, EML4, GEM, ABCA1, MIR337, CD38, MYL4, PRX, EEF1A2, BPI, C19orf48P, NTRK2, MECOM, EZH2, SDC1, MIR34A, CIB1, NANOG, LAMP3, NRP1, NAB2, SRC, CDKN1B, RTL10, ROBO1,
SIM2, CD200, LPL, CD24, KDR, ERCC1, NOTCH2, IL10, TERT, BRAF, HK2, HOXA9, EBP, ASPG, KLRK1, CSNK2A1, COMMD3-BMI1, ADCYAP1, RAG2, CD74, BTG1, KIT, MYCN, PGLYRP1, FOXO3,
ZNF419, EPHA2, CDK9, ROR1, MBL2, NPM1, DUSP7, MTA1, IL16, MMP21, KMT2A, PTPN11, ROBO3, ANG, TMF1, MT1E, TNFSF10, MIR15A, CNMD, ENG, SET, HSPA4, AGT, PLAAT4, MIR150,
DDX53, DLC1, SDC2, PIM3, PIK3CD, FXR1, EWSR1, STMN1, EPHA3, SFRP2, ETV6, CLEC14A, ENTPD5, CRYGD, SH2B3, PKLR, CEACAM6, HSPA5, TCHP, KLRC4-KLRK1, PDE4D, CD177, ARL11, TNFSF12-TNFSF13, BNIP3,
AOX1, SCD, SPARCL1, TLX1, IGF1R, FAP, ATF4, EZR, BDNF, TSG101, PDXP, ALK, MIR29B2, IK, RAC1, PCSK6, BCL2L1, F7, C3CER1, ASS1, PRKAR1A, SPHK1, SP1, ESR1, SLCO1B1,
MACC1, PDK1, CHI3L1, DDX43, NKD1, EGFL7, MIR373, MET, PDZK1IP1, RASGRF1, CALCR, IL15, EIF2AK2, UPP1, CA9, IGFBP3, APEX1, FGFR1, EGFR, CD8A, XIAP, TBC1D9, PIM1, FRA6F, TRPV2,
CD63, STC2, CXCL12, STAT5A, CSF2, HOXB13, EIF4E, CDH1, FGFR3, CTHRC1, HMOX1, CTBP1, ERCC5, ING4

Gene set: Solid Neoplasm
